# combined oxidative phosphorylation deficiency 32

Organism: Homo sapiens
Source: Rat Genome Database disease ontology annotations
Evidence codes: IAGP association of genotype and phenotype

A combined oxidative phosphorylation deficiency characterized by onset in infancy of delayed psychomotor development and developmental regression that has material basis in homozygous or compound heterozygous mutation in the MRPS34 gene on chromosome 16p13.3.

Genes annotated directly (1):
- MRPS34 (mitochondrial ribosomal protein S34): IAGP from ClinVar; IAGP from OMIM; IAGP from ClinVar PMID:25741868; 2 more

Identifier: DOID:0111492
Synonyms: COXPD32; MRPS34-RELATED CONDITION
Parent terms: is a autosomal recessive disease; is a combined oxidative phosphorylation deficiency
